# P02726 Aminobutyrate degradation

Organism: Mus musculus
Source: miEAA, miRWalk Pathways mature

microRNAs (1):
- mmu-miR-30e-5p
